Disease: Naegeli-Franceschetti-Jadassohn syndrome
Species: Homo sapiens
Database: Alliance of Genome Resources disease annotations
Description: A ectodermal dysplasia characterized by reticulate hyperpigmentation that made fade with age, palmoplantar keratoderma, absence of dermatoglyphics, abnormal sweat function and dental anomalies that has material basis in heterozygous mutation in the KRT14 gene on chromosome 17q21.2.
Identifier: DOID:0111528
Synonyms: Naegeli syndrome; NFJS; NFJ syndrome
Parent terms: is a autosomal dominant disease; is a hypohidrosis; is a ectodermal dysplasia; is a palmoplantar keratosis
Evidence codes: IAGP association of genotype and phenotype

Associated genes (1):
- KRT14 (keratin 14): implicated, IAGP
